# dense core granule membrane

Organism: Canis lupus familiaris
Source: Gene Ontology annotations
Aspect: cellular component
Evidence codes: IEA electronic annotation

The lipid bilayer surrounding a dense core granule.

Genes annotated directly (1):
- VPS13C (vacuolar protein sorting 13 homolog C): located in, IEA

Identifier: GO:0032127
Synonyms: dense core vesicle membrane
Parent terms: is a secretory granule membrane; part of dense core granule
